# UCAUCGU

Organism: Mus musculus
Source: miEAA, miRBase Seed family mature

microRNAs (1):
mmu-miR-136-3p
